Gene set: Gastrointestinal Carcinoid Tumor
Species: Homo sapiens
Database: Harmonizome dataset DisGeNET Gene-Disease Associations
Link: https://www.disgenet.org/browser/0/1/0/C0220620
Set type: disease
Association: gene-disease associations curated from genetic association studies
Measurement: genetic association by data aggregation from genome-wide association and other genetic association studies

Genes (292):
DES CALM1 BRCA2 RHOC RB1 APC TIMP3 CMPK2 MCC SMAD1 GH2 SLC22A3 CCNB1 PDLIM3 HIC1 H3-3B PIEZO1 NANOG KITLG RAP2B PRDM1 MARCHF8 CALM3 RASSF1 RAC1
CLEC10A TNC KRT8 CSF3 POTEM CD34 TSPY10 ATP6AP1 SELENOP VEGFA RUNX2 IL1A ACVR1 SATB2 CSH1 CASP3 GADL1 PIK3CD AZIN2 BCL2 CASP8AP2 MMP2 BCL10 ITFG1 IGF1
SIGLEC15 IGFBP4 CDK1 KDR CTCF BMP2 MDM2 KRIT1 RARG XIAP TRPM2 CISH CLSTN1 CCL2 NME1-NME2 FSHR PDGFRB ALPP APEX1 ACTBL2 SPP1 MLXIP TGFB1 POU5F1 CDKN2A
SLC16A7 BRAF SPRY4 CD274 TWIST1 UVRAG CD40 ZNF687 SLC2A3 MYCL WDR20 RPS6KB1 BIRC2 TNFSF10 MKI67 DIO3 CD68 CCL27 EWSR1 CTNNB1 CCND2 AKT1 FOXL1 FHIT AMH
FGFR3 HNF4A CSF2 CASP8 PRODH TSPY3 PGGT1B GPER1 MAP3K1 F2R TGFA MYLIP COX8A CD40LG PIK3CB LAMC2 SRPK1 GATA3 SNRPN MRC1 GCFC2 DCC KRAS AFP CD14
ERVW-1 BMPR1A MMP1 MTOR STAT5A GFAP GH1 EDN1 TGFBR2 WDR19 FHL2 EIF4B RHO ITPRID2 ACE TNFRSF10A GAB2 GATA4 FOXO3 ESR1 AMHR2 PYCARD GATA6 RAB1B MLH1
PIK3R1 CXCL12 PDPN CDK2 RUNX3 PTPN11 FGF13 UCHL1 FOXL2 SOX2 METTL8 ATP6AP2 FOXO1 PCNA S100B SERPINA3 CDK6 ACTG1 SMAD3 TSPY1 ASRGL1 PTEN EPCAM FLI1 POLD1
MMP13 TNFRSF11B SMAD5 TFPI2 CTCFL QPCT RPE65 ESR2 MMP9 TGFB2 ERG ANGPTL4 MIB1 IGF2 CALCA NTRK1 GSTP1 CGB8 CSH2 ATRNL1 CALM2 PRDM14 PPARG DKK3 GDE1
S100A1 IL1B CGA ERBB2 MSH6 ARF3 FST PAPPA CMPK1 PHB2 SLAMF7 TNF GNRHR TP63 SMUG1 BAX ACOT7 ATF7IP CGB5 TLR4 POLE4 RAB6B KIT LIN28A APC2
EZH2 DICER1 FGFR2 USP6 CEBPB CAMKMT GDF9 LCT BAK1 BMPR1B DLK1 TIPRL VCP PIK3CG EGFR TNFRSF11A CKAP4 CGB3 BGLAP BRCA1 CTSK NAT10 EGFL7 TNFSF11 TAL1
CDC25C CDH13 FAS CDH2 PTH1R TP53 INHA MSH2 STAT1 ACTG2 SCT SLPI MGMT MAPK15 H3-3A RAP1B FGF2 PTHLH MYOZ2 NOTCH1 SPARC CXCR4 PGF APAF1 PPP1R2C
FOS PIK3CA NME2 VIM KAT5 CYP19A1 EGF GREM1 FHL5 POLD4 NRAS FLT1 TNFRSF8 TEAD1 MAPK3 NME1 HNRNPC
